Organism: Homo sapiens
Source: DGIdb

Targets (7):
- APEX1 (apurinic/apyrimidinic endodeoxyribonuclease 1): DTC
- FEN1 (flap structure-specific endonuclease 1): DTC
- GAA (alpha glucosidase): DTC
- KDM4A (lysine demethylase 4A): DTC
- KDM4E (lysine demethylase 4E): DTC
- POLH (DNA polymerase eta): DTC
- POLI (DNA polymerase iota): DTC

Compound: NSC-638080
